Disease: hypogonadotropic hypogonadism 10 with or without anosmia
Species: Mus musculus
Database: Alliance of Genome Resources disease annotations
Description: A hypogonadotropic hypogonadism that has material basis in homozygous mutation in the TAC3 gene on chromosome 12q13.
Identifier: DOID:0090089
Synonyms: HH10
Parent terms: is a autosomal recessive disease; is a hypogonadotropic hypogonadism; is a Olfaction Disorders
Evidence codes: IEA electronic annotation

Associated genes (1):
- Tac2 (tachykinin 2): implicated via orthology, IEA based on TAC3 (Hsa)
